Organism: Candidozyma auris
Source: Gene Ontology annotations
Aspect: biological process
Evidence codes: IEA electronic annotation

Genes annotated directly (1):
- B9J08_005478: acts upstream of or within, IEA

GO term: mitochondrial protein catabolic process
The chemical reactions and pathways resulting in the breakdown of a mitochondrial protein. This process is necessary to maintain the healthy state of mitochondria and is thought to occur via the induction of an intramitochondrial lysosome-like organelle that acts to eliminate the damaged oxidised mitochondrial proteins without destroying the mitochondrial structure.
Identifier: GO:0035694
Synonyms: catabolism of mitochondrial protein; degradation of damaged mitochondrial protein
Parent terms: is a protein catabolic process; part of mitochondrion organization
